Transcription factor: AT5G56840 (part 3 of 3)
Species: Arabidopsis thaliana
Database: AGRIS AtRegNet

DAP-seq targets, PMID 27203113, continued:
AGL14, AGL6, AT4G04655, AT3G18450, PDLP8, AT3G07310, AT5G35180, AT5G17795, AT5G14920, RAP2.1, CYP707A1, AT1G44641, AT5G24320, MYB49, AT4G19150, AT1G52100, AT4G23950, AT2G31141, AT4G03063, CYP89A3, AT3G30844, SNRK2.9, AGL42, AT2G04570, AT2G24340,
FBH1, AT5G60130, EIL3, AT3G45410, AT1G19230, AT1G65342, AT1G43997, AT1G44840, MIF3, AT2G11220, AT3G20610, AT5G42405, AT1G43665, MLP31, AT1G59920, AT4G25670, AT2G25687, AT1G76380, HST, FMO GS-OX2, AGO3, CLE44, AT4G32680, AT3G42140, AT1G52342,
AT4G01460, AT1G25275, NAC028, AT4G12850, BXL1, IPP1, SUVH5, AT3G07660, RPS18C, UPS2, AT3G16840, CYP87A2, ACAT2, AT4G33980, CYP706A7, AT1G15790, AT3G26610, AT5G56570, FMA, AT5G28605, XTH11, AT5G46720, BARS1, AT5G45320, AFB4,
ARP6, NAC074, AT1G70550, AT1G48290, ENP, AT3G42420, AT5G27238, AT4G03728, BLH7, AT4G26040, AT2G03900, AT1G41860, AT4G28775, AT2G46375, ILL3, AT4G15270, AT5G28240, AT1G18850, AT1G04684, AT5G49790, ACHT4, AT1G53860, AT4G05613, LCR9, AT2G40980,
EXGT-A3, AT5G55840, GRP5, GH9B6, AT3G14800, BHLH101, MYB32, AT5G64270, AT5G05190, MIR426, AT4G26880, 5PTase12, CUL4, APRR2, AT3G42115, AOP1, AT1G49310, AT1G08125, AT3G13140, ARABIDILLO-2, CIPK22, AT1G36060, AT2G18110, AT2G41610, AT3G16330,
AT2G41120, SNRK2.10, AT1G76800, SUC7, AT4G38690, AT5G31122, AT1G21500, AT1G02460, AT2G31990, CYP705A3, CB5-A, AT4G28020, UBC17, AT1G58120, AT2G41250, AT1G67340, AT5G37470, AT2G30380, NAC019, NUDT10, AGL18, TAP46, ROPGEF11, AT2G20515, SEC8,
AT2G05640, AT3G29420, AT5G43420, AT2G15160, PAP3, AT5G59105, AT5G20060, AT1G18990, MTM1, KAB1, XRCC2, AT1G10585, ASD2, AT5G54585, AT2G39210, AT2G16900, UGE3, AT4G03923, AT1G03700, AT2G19160, AT2G47330, AT3G30110, AT1G35242, PAR2, AT1G21380,
AT2G42370, AT2G11600, AT4G08270, GH9B1, AT1G54775, AT4G04340, SDG29, SCRL28, AT2G07510, AT2G03860, QRT2, AT5G67411, AT5G47950, TAF12, PAI2, AT2G07180, MIOX4, AT4G00130, AT4G36850, RBCS2B, AT5G63905, KCS15, AT1G14230, AT5G01110, AT5G19960,
MAPKKK15, AT1G64610, DOF2, AT2G42030, CPK29, AT3G19895, AT5G25200, AT1G43330, AT1G23074, TLP1, AT4G06535, PDH-E1 ALPHA, AT3G44262, LOL1, ELC, AT2G28400, AT5G44440, GLR2.4, AT3G06600, BIR6, AGL71, AT1G36936, AT4G32870, emb1417, AT5G34848,
VAMP725, WRKY8, CYP707A3, AT2G28970, AT5G54820, AT2G26340, LINC2, mtACP2, AT3G51230, MYB81, EMB1865, BFT, KT5, TPS10, AT5G45700, AIL6, AT1G75510, ZF1, HDA18, FUT4, GLK2, SVP, AT1G52780, RBP1, AT1G45140,
HK2, AT2G07635, AT5G53140, AT5G23380, AT1G56045, AT2G40680, AT5G14110, AT1G44835, AT5G02760, AT1G52810, AT1G58122, AT3G22800, AT4G04960, ENODL20, STS, AT4G07840, AT3G19615, OPT4, CLC-C, AT1G24420, AT5G41109, AT1G19960, LCR31, ADT1, AT1G71870,
AT1G22110, AT5G33300, AT3G43575, STP4, AT5G39080, DGR2, RE2, BST1, ATBETAFRUCT4, AT3G33151, LCR32, AT3G23171, AT3G57880, Iqd4, AT3G08505, AT1G10455, AT3G46410, AT3G62860, AT5G44860, AT5G04386, XYP2, AT5G49525, AT5G52780, TPR12, AT1G49180,
AT4G03113, AT5G51105, RAV1, AT4G33666, YUC6, CRT3, AT3G12977, VIN3, AT4G11310, AT2G44030, SOS3, AT5G50310, AT1G35740, APS4, AT3G29755, AT5G38920, CSLB03, AT5G66340, PUB25, AFR, PUM19, AT1G32460, AT1G30200, AT3G62950, GER3,
AT1G72760, PYL10, NAC089, AT3G33121, SAMC1, AT4G04460, SAMTL, HHP3, AT2G15780, AT4G14500, AT2G37480, AK-HSDH II, PLPB, IOS1, AT4G12000, AT1G63530, AT1G32280, AT3G20015, AT1G05085, AT2G34000, TPS02, XK-2, AT5G47480, CER7, AT4G05594,
AT3G03880, AT1G69526, AT5G11027, IBR10, AT1G32760, AT1G03610, AT3G51210, AT1G29250, SUE4, AT4G08760, AT4G12670, AT1G30720, AT5G53486, AT2G14110, AT2G31220, AT4G35150, AT1G14260, AT3G44326, CPK27, CEP2, AT4G14990, AT5G45350, AT2G36690, AT1G23160, GLX2-1,
AT5G28130, AT5G28560, PIP2;4, AT3G06070, SNOR105, AT1G72180, PIL5, BPG2, AT3G15410, AT2G05970, PCME, AT3G12950, PRE1, PCR1, AT2G42660, LCR12, AT5G44090, CIPK8, AGD2, AT2G23093, AT3G52210, FQR1, AT1G58040, AT5G50915, TLP11,
IAA14, AT5G15320, AT3G48420, APC10, AGO4, AT1G59740, AT5G54520, AMSH1, AT4G11000, AT2G25400, EMB2775, NCED2, AT5G28823, AT1G27930, AT2G33160, TRM33, COL5, AT5G27290, AT1G30830, AT2G24285, AT5G38080, AT3G52170, DOX1, AT2G04540, BGLU17,
AT1G03720, AT1G79090, GlcNAc1pUT1, UGT85A1, AT2G05030, AT1G52090, AT3G24190, AT5G44380, AT3G30320, AT4G26060, LYK3, LATE, AT1G17345, AT1G13448, TIP2;2, AT4G03590, HHP2, AT1G36078, DAG1, AT5G64870, AT2G12720, EB1a, AT3G27870, AT2G34730, AT1G21520,
NRPB4, AT1G12530, SFR2, WRKY53, AT2G22088, AT2G22807, SYTB, AT1G31910, AT4G25672, RAN4, AT5G44005, AT3G47160, AT4G04296, AT1G20967, AT2G28671, AT2G09810, AT1G01320, AT2G14760, CRS1, AT4G11300, AT1G37180, AT3G13350, AT2G34970, LBD9, MYB63,
AT5G06490, AT1G80831, RBE, TCP16, AT5G34857, AT3G33115, BON3, AT3G17570, AT5G39861, AT3G30310, RCAR3, AGL89, PR1, AT3G30751, ATL5, AGL72, AT2G33830, AT1G73750, EXPA21, AT2G05700, AT3G28295, HSL1, NIT3, AT3G16800, MIR397a,
CDC6, AT1G34160, AT3G61770, CRK41, PIN4, AT5G20030, AT3G32930, Cand6, AT4G22870, PRE5, AT3G23700, AT3G05950, AT1G26610, AT1G59880, LP1, AT5G23405, AT3G42553, AT2G18162, DFD, AT4G14225, AT1G22490, AT3G09032, AT4G13860, AT5G34780, AT2G13116,
SEU, AT2G11010, FLA16, AT3G20530, AT3G32975, AT1G43415, AT3G30400, AT2G16140, BBX27, AT3G06530, ESE3, AT5G54300, FRO4, AT1G75370, AT2G06060, AT2G28980, AT1G51790, AT5G50370, ZCF37, AT1G24967, AGO1, HB30, UMAMIT41, AT3G07070, AT2G37530,
AT1G33550, AT1G33260, AT3G51180, AT5G45200, AT5G28672, PDK, J11, AT1G52696, AT5G42591, BGAL8, AT5G64110, AT3G29781, IPT2, AT2G31370, AT4G04392, AT1G61080, RUG1, LSH7, AT1G23150, AT3G28690, AT5G37360, AT3G05685, UGT85A2, RSZ21, AT3G52565,
AT5G35526, PAA1, AT3G29774, AT3G28918, AT1G53100, AT1G57775, AT5G58660, AT3G12910, AT1G17850, AT1G69650, AT3G44960, GPX1, SUS1, AT5G13200, AT1G80950, BBX18, AT5G08240, AT1G78910, AT1G48610, AT1G57600, AT4G03813, INT4, AT3G10116, AT5G32678, AT2G36950,
AT3G52680, AT3G26782, AT1G12170, AT1G37120, HOS1, ATS3, AT1G68140, ILR3, AT1G64355, AT5G10700, AT3G62070, AT1G64710, AT3G25700, SMZ, AT1G05320, AT1G13605, PUP1, PSAT1, NANA, AT3G44810, AT3G45965, AT1G04360, CHL, NAC083, PUX2,
RKD2, AT4G10890, AT1G17490, NAM, NUDX15, MIR169k, AT1G29660, AT1G10717, AT3G11210, AT4G14490, TSD2, AT4G17713, AT1G68845, AT5G49040, MAP70-2, AT1G07985, AT1G09410, AT1G77200, AT5G33420, AIR1, AT4G24050, AT3G42780, AT3G29830, ATCAD4, XTH18,
AT4G00600, AT3G48370, HYL1, AT2G36255, AT2G47050, TOC159, PAP27, AT2G32820, AT1G34150, AT3G60590, AT4G06635, AT3G30840, SNG1, UBC36, MLS, ALDH2B4, NAC049, WRKY65, AT2G42460, CYP705A24, NAC3, AT3G49400, FAH1, AT4G26920, AT3G47530,
AT1G76590, AT2G05985, BSM, AT1G52140, AT3G13500, AT5G41850, MIOX2, AT5G35331, AT2G09388, IGMT1, AT4G30990, AT3G44610, AT4G06594, AT1G69140, mtHsc70-1, AT1G61542, AT5G53720, CRK29, AT2G21570, AT2G02440, AT2G13720, AT1G35995, CLO4, AT3G26539, AT1G60160,
HDG8, AT4G12890, AT2G40460, MYB39, AT2G14600, SUC1, AT3G57400, AT5G35950, AT1G54860, FSD1, AT4G16000, AT5G17650, HBI1, EXPB1, AT2G46810, AT1G48460, AT1G23201, NAI1, AT3G13990, AT3G13594, AT2G10910, FP3, AT3G31940, TBL14, RIC10,
AT3G48640, AT5G28930, AT1G07210, AT3G24542, MIR319b, AT2G10014, AT2G03000, AT4G16540, PAO1, AT1G43290, AT1G78865, AT5G35775, SEOR1, AT5G34870, AT3G09830, AT5G63250, AT4G26710, TBL27, CAF1, RCK, AT1G12800, AT2G16940, AT1G26800, AT5G01140, AT4G07458,
AMT1;2, AT1G65481, SEX1, CYCP4;1, AT4G28290, PSBX, WRKY67, AT1G14048, AT3G27425, AT4G36590, AT1G48390, AT1G53610, AT2G07110, NAC093, AT5G11325, AT2G43371, AT3G57340, AT5G42560, PIN7, AT2G31940, NIP5;1, SCO1, AT4G37710, AT3G26460, AT3G43240,
ORG4, AT1G02550, CYP81D11, AT3G62350, AT1G11765, AT5G38212, ENODL18, AT2G24693, CXIP2, AT1G02630, MAP70-4, AT1G13010, AT1G52130, AT5G44000, AT5G42170, LHCB4.2, AT1G76910, P1R1, RTFL7, AT3G45242, NHD1, ROC3, GLYI4, MAF4, ATR,
AT1G36730, ABA4, AT2G04690, AT2G15740, AT5G64690, AT2G16560, AT3G07350, GATA3, D2HGDH, AT5G64250, AT3G28223, AT5G27705, AT1G36732, AT3G45253, MPK17, LOS1, AT5G42220, AT1G21330, MAM1, AT3G42471, WRKY41, AT4G20310, AT2G40500, AT3G31373, LOX1,
AT3G32180, MEE66, AT5G55660, AT1G14930, AT5G35780, AT5G51630, AT1G49800, AT2G27080, AT5G36296, bZIP5, AT4G34960, AT1G33320, AT5G60670, AT3G49020, AGO2, AT4G23500, AT4G02800, SHN1, AT2G41580, AT3G30712, AT5G61345, AT4G39795, CYP71B20, emb1273, AT5G42010,
AT5G12280, AT1G11700, AT2G03913, AT3G01190, AATP1, AT4G13970, AT2G40935, AT1G71695, AT3G61389, AT4G06750, BRXL1, scpl30, AT2G06902, AT5G57770, IAA1, AT5G63070, BHLH92, AT1G21925, AT5G48412, AT4G02910, CASP, AT5G24880, DRT112, AT4G02230, AT4G07945,
AT5G15140, KAN3, AT5G40630, AT1G35461, AT1G59725, APE2, AT3G09890, AT3G25990, AT3G30737, FZR2, AT3G55080, AT3G19400, AT4G38670, AT5G28776, PPCK1, AT1G05575, LUP2, AT4G19220, MYA1, AT2G27700, AT1G77460, AT5G23870, AT2G09830, AT5G57655, AT3G15160,
GH9B16, LCR30, AT1G20720, AT5G58530, AT3G43684, XTH4, AT3G01230, AT2G24330, AT2G40510, AT5G04460, AT3G44093, AT4G19110, AT3G49150, AT1G36675, REN1, AT5G19120, AT5G26749, VEL2, AT3G51020, BRG1, AT4G04990, AT3G43158, NPG1, AT3G50651, AT1G51802,
AT4G32290, AT3G11415, TT4, AT5G35344, AT1G22160, AT1G30910, AT2G16586, AT1G67250, AT5G11880, AT1G31520, AT3G58030, PP2-A14, CYP705A2, MIR869, AT4G02930, AT3G50674, TLL1, HVA22E, BZO1, AT1G41855, NAC044, AT1G53190, AT5G21910, AT3G30747, AT1G47570,
sks8, TIM44-2, TCP14, AT3G23760, LigB, AT2G01900, UBP1A, SESA5, AT1G31310, AT2G11820, AT4G33960, AT4G06525, AT5G12420, PUB26, RCY1, SERAT2;1, MYB5, AT5G08505, AT1G51230, GAE6, AT1G04830, AT3G48550, MIR319a, NCED4, AT2G13690,
AT2G02520, AT1G63540, AT1G69790, AT3G23085, AT5G20860, AT4G36550, AT1G27752, PAL2, SDF2, AT4G29890, PXMT1, AT5G57400, CRB, SWP, AT1G42960, AT5G54030, AT1G15120, NAC046, MAP65-7, PPC2, AT1G27110, AT1G61575, AT5G49110, ZW18, AT5G39200,
AT3G42792, AT3G42850, WRKY10, AT2G20080, LOX3, BAS, GTE7, AT4G08655, AT1G50380, AT2G06922, CLE3, AT1G52710, AT2G33890, RSH2, AT2G01060, AT5G22590, AT1G35210, NF-YA2, UBP1, ATE2F2, bZIP3, AT2G32470, AT5G24210, AT5G03220, COP1,
MAPKKK14, TPR15, AT5G38090, AT3G18120, AFP3, AT5G16730, NDL2, AT5G49130, AT1G36927, NF-YB10, ILL6, AT5G11720, AT4G38810, ARA1, HB52, AT1G79245, AT5G67390, AT3G05155, AT3G22210, AT4G21360, AT5G55505, AT3G29720, AT5G41720, ROPGAP3, WOX7,
TRN2, MYB65, CYS2, PCK2, AT4G12825, AT5G20810, GulLO2, AT3G47836, AT3G15630, AT3G21360, AT4G17800, AT3G16670, AT5G64450, AT2G44820, LHT2, AT1G77655, AT1G28815, AT3G42810, WOX5, AT2G01460, AT3G43570, AT2G31215, MYB33, AT2G39410, AT4G14270,
AT5G27530, HB17, AT4G34560, AT5G50760, SQP2, AT1G80780, AT4G07800, AT5G28463, AT5G17760, AT5G20760, AT3G57750, AT3G23645, AT3G16280, ADL6, TUA3, AT3G09375, AT2G11320, SADHU9-1, AT3G17365, WNK1, AT1G52860, RGLG3, AT1G36650, MYB7, PKS1,
PUP3, AT4G36770, AT2G34835, FBH3, AT3G32980, WPP1, PLT2, AT5G49120, AT5G32690, SD2-5, AT1G78450, AT1G67700, AT4G16490, AT3G44690, AT3G50300, AT3G05170, AT2G07090, AT5G03140, AT1G05770, AT3G43660, AT1G61320, AT3G42710, AT1G36490, NET1A, AT5G06660,
AT3G05830, AT2G04440, AT3G43710, BRG3, AT5G45650, AT2G40004, AT3G14040, AT1G66360, AT2G01680, AT3G04270, AT5G50780, HSI2, AT3G20700, emb2386, TOC1, AT3G29225, HB-2, G6PD2, AT4G17350, TTN7, LECRKA4.2, AT4G19239, AT3G58930, HXK3, FUT11,
HDA7, UMAMIT11, ATML1, DEAR2, AT2G05820, AT1G55650, AT5G53410, BGAL7, AT5G13340, AT2G46550, ADF9, RALFL21, PUB8, AT4G33940, AT5G23910, CYP71B38, KCS12, AT2G24580, AT4G08450, AT4G34380, ABCD2, AT5G65166, AT2G46140, AT3G53611, NSP1,
FRO1, AR781, TPR2, AT1G30757, AT1G66173, TAR2, ATOEP16-2, AT3G53270, TPK1, PnsL1, AT4G21020, ECP63, PUB22, AT5G56920, AT2G25025, GC6, AT2G34185, AT1G18530, AT5G57480, AT4G06614, CYCA2;3, AT1G66290, TIL, Haspin, AT2G15280,
AT4G27930, AT3G42970, AT1G34380, AT1G70990, CID9, AT3G29620, AT4G27450, AT1G07135, MIR861, AT4G16790, AT4G37553, BGLU28, ACL5, AT1G33870, SERK4, AT1G05030, RHD4, AT1G72410, NAC6, AT3G22050, AT5G62627, AT4G05475, AT3G29075, AT5G22930, AT5G41980,
AT4G01960, AT4G08280, CYP705A13, GRIK1, AT2G31090, AT5G35965, CLE12, AT5G24155, FRA3, SUVH7, AGL12, AT3G30825, AT4G32330, AT4G12950, AT1G62660, AT2G21905, LCR81, AT4G14380, AT4G17512, RD19, CYP71B3, AT3G48960, ADC1, AT2G07170, AT1G72620,
UCN, AT3G49115, AT1G49032, AT1G47830, WRKY35, NCED3, UMAMIT12, AT4G34360, AT1G66790, AT5G52020, GATA11, SAD2, RBL2, AT3G30170, AT5G28894, CYP71B21, AT2G12646, AT2G37370, AT5G45950, AT2G20010, ERF14, AT1G15890, HA2, AT1G42490, CLE27,
PRR1, UMAMIT10, BGLU31, AT2G25220, SERK5, AT5G35580, HB23, AT2G06270, CYP709B3, AT3G28915, MAPKKK16, bZIP58, AT1G32970, AT2G37820, PAL1, AT2G06840, AT5G37790, GH9C3, XYL4, AT4G03732, NUDT11, Hsp89.1, PUM12, AT3G03360, AT5G36200,
AT2G05190, NAS1, AT4G17680, AT2G28580, AT1G78995, AT3G21338, AT1G62320, AT5G22670, AT2G15815, AT2G07460, AT3G21570, RHF2A, AT5G28235, RAD23D, GSL03, ATRER1A, PSS1, AT3G10986, MIR164c, TPLATE, AT3G03920, AT3G29220, UBL5, AT3G49060, AT5G60390,
MPK20, AT5G43066, AT3G45260, SPX1, AT1G10000, MIR827, NIK3, NSH3, SR30, AT3G01345, KCS9, AT3G62000, AT5G07770, AAE7, PIRL2, AT4G22460, CP5, CID3, PDE312, HB34, 5PTASE11, AT1G67910, AT1G36110, AT3G42179, AVP1,
AT1G27290, RTL1, LEP, AT2G38510, AT5G04160, AT3G21330, AT5G38344, AT2G13480, RFR1, AT4G28930, AT3G03456, AT3G30714, AT2G06562, AT3G43120, TBL12, AT5G62660, CP1, RABA5E, AT1G52210, AT5G37478, AT2G37585, RAB7A, AT2G33300, AT1G58602, GA1,
AT3G10015, HB33, AT3G53250, WOX8, GH3.9, AT4G07943, AT3G53965, SHY2, RPI2, GPAT1, MPK19, AT5G62650, AT1G24330, AT4G29103, AT5G09445, AT4G19510, MAD1, OCT4, CDKB1;2, MAKR2, AT2G10450, RHC1A, AT3G58690, IQD14, AT3G53040,
AT4G10210, NAC063, AT5G62770, AT2G37050, AT2G17490, AT5G48760, FPS1, NAC082, HCAR, J3, AT1G64380, AT3G42680, PSRP3/1, CDKB2;2, AT1G75590, AT1G34300, AT2G04400, AT2G07030, AT3G11964, AT3G43573, RR20, YSL5, AT2G27375, AT1G47389, AT2G04250,
LSM1A, AT2G10256, AT4G19460, AT3G51340, AT5G55893, AT5G10350, AT4G07896, AT5G46910, AT2G06570, BRS1, LACS6, AT2G05580, AT4G15990, AT2G31820, AT5G52150, AT3G47875, AT4G18950, SUVR5, HTA13, AT3G20590, AT1G56390, AT3G33070, UGT73D1, AT2G35680, CYP715A1,
AT1G50970, AT1G04140, AT2G22420, AT1G16690, HUA1, AT2G18890, AT3G12775, AT5G02430, LBD26, AT3G28710, AT5G53380, AT1G70900, AT2G05020, AT3G63233, AT5G09711, AT1G80580, MES11, AT3G31930, AT5G29602, AT5G26810, MYB93, AT5G39493, STP9, AT2G01840, IGPD,
AT5G42250, AT5G42690, UBQ10, AT4G19500, GA2OX2, AT1G60150, LTA3, XIF, AGO10, TCP24, AT2G37478, YY1, AT3G13740, AT2G31130, AT4G10500, GONST4, AT1G53440, AT5G24352, ATPMEPCRD, IMS2, AT5G56120, CSLC04, AT2G14010, AT4G33930, AT5G20800,
AT1G24267, MYB84, ARAC5, AT2G26695, PCR2, AT5G56160, FAS2, AT3G45525, AT5G01720, LBA1, SARK, AT5G43660, AT1G68570, AT1G47520, AT4G33080, AT5G44575, AT3G27800, AT3G12590, MAP65-1, AT5G52070, PRH75, AT1G11960, AT2G07590, AT5G62730, AT1G43897,
MIR399a, AT5G18940, GRF11, AT3G56260, AT2G07730, AT4G10270, AT2G39805, AOC2, AT2G11168, AT3G45760, AT5G20820, AT2G04063, WNK7, NAC1, AT3G51250, AT4G30410, AT5G39533, BGAL2, AT2G21530, AT2G04300, AT2G06910, AT1G35330, AT3G43900, TOE3, HEMD,
AT1G30640, AT3G50730, AT1G62870, AT1G03590, AT1G35700, CIP8, AT4G25690, AT4G28397, APO1, TUB1, AT1G72640, AT1G53420, AT1G50660, CIPK13, GAMMA CA1, WRKY20, FBR12, AT4G12580, PORA, RECQ4B, AT3G59290, AT3G27250, AT4G13575, MCM5, AT2G10800,
AT5G06670, scpl33, PHV, LIP2, AT1G20910, AT4G02733, AT2G05530, AFH14, AT1G63610, NUDT17, SMU2, AT1G29160, DSEL, AT4G08530, AT1G26590, AT5G46105, AT3G20557, AT2G12325, RALFL11, AT4G39810, AT3G51930, AT5G47900, UMAMIT8, EMB2777, AT5G35605,
AT5G26270, ABCG18, AT1G47300, AT3G27809, AT1G14345, AT4G09070, LTP3, FUM2, AT3G25660, LDL2, AT4G13285, WRKY40, AT2G11610, emb1796, UBC23, AT5G61100, TAR1, AT1G73200, AT2G04031, GSNAP, SP1L4, UNE14, AT4G17780, AT3G28400, AT5G28497,
G6PD1, HMA2, AT3G30214, AT2G13851, AT1G58320, AT1G39511, AT3G03790, MIR867, AT1G20640, NRAMP3, AT2G04220, MSRB3, YLS7, AT1G75650, SWEET17, MYB66, AT2G17880, AT2G05320, MYB23, AT5G55690, NHO1, AT3G13210, KING1, AGP9, NdhT,
AT3G46666, AT3G48770, AT2G26500, CSTF77, STY8, AT4G30993, J8, AT1G79520, ATERDJ3B, AT2G40316, AT1G38185, AT4G16105, SYP131, AT5G59330, CKX4, AT1G69980, HAT2, AT1G43020, AT4G15563, MAF1, AT5G45905, AT1G43600, HOL1, AT1G72820, HAT14,
AT4G22770, AT4G17840, CDC48, TPX1, AT5G37070, STP2, AGP5, KCO6, AT2G12880, ARF23, AT2G10720, SK12, AT4G24550, AT4G17310, AT3G42920, AT2G26120, AT5G28535, AT1G66320, MIR400, AMK2, AT3G47341, AT5G28250, WRKY71, AT3G31630, AT2G12475,
AT1G51480, WIH2, APS1, AT3G30685, AT1G14590, AT5G66960, AT1G05205, AT3G42570, PSAL, AT1G56100, AT1G22580, ETC2, MST1, AT1G70640, AT5G35430, AT4G33865, IAMT1, AT5G65207, AT3G22970, AT2G36170, AT5G35860, AT2G23970, AT4G06569, AT3G17350, AT2G28605,
AT4G12140, CYP51G1, TBL41, AT1G34510, AT5G47940, ADF5, AT1G61670, FAR5, AT4G06674, ATL8, WRKY74, AT2G14190, BCAT-1, AT1G62766, AT1G14518, Tudor1, AT2G31271, AT3G27140, MYB62, AT1G36020, AT3G55677, AT5G57790, AT1G77910, AT4G05580, LARP1b,
AT3G20640, MUB1, GDU1, AT1G63295, AT3G56880, PLS, AT3G58300, TBL7, CAX2, AT1G51820, PAP11, AT1G76210, AT3G13433, ORC5, AT4G09670, RBL1, AT4G09890, NRT2.5, AT3G22550, AT1G07590, AT4G19430, PTAC6, UGT72E3, AT5G58390, GL3,
CSN5A, AT1G47405, HUB2, AT5G60400, AT1G10980, AT3G11680, sks17, AT2G28660, JR1, ABCG43, AT4G19112, AT4G15610, SK16, SK3, AT1G38140, AT5G13940, AT4G12915, ARL, AT4G30240, AT3G43170, AT3G23860, AT3G11250, AT1G13607, AT1G29030, AT4G11170,
AT5G17960, AT2G25500, AT4G06548, AT2G12650, AT4G01000, DCL4, AT3G43420, SAG21, AT1G08592, AT1G03457, AT3G29792, AT2G09850, LCR35, AT4G08036, AT1G76955, SAH7, AT1G21010, ACR3, AT3G07340, AT4G19760, AT1G12190, BNQ3, AT4G23730, PSBTN, E1 ALPHA,
AT1G42380, GA20OX1, AT5G02000, TET5, PAD3, AT3G14431, DRIP2, AT3G11690, AT3G21000, EXP26, AT2G41840, AT3G45252, AT2G33490, AT5G24430, AT1G54445, VLN1, AT2G04770, FMO GS-OX1, TRFL1, AT2G27980, TIM10, AT4G37240, AT4G37850, HL, CEJ1,
AT3G47180, AT1G11090, AT4G31310, AT1G30150, AT5G11416, AT5G17730, AT5G64343, AT2G03750, AT1G27040, MAP70-5, AT2G11522, AT4G22214, AT5G51190, iqd2, ADT5, ERD14, AT5G03180, MPK5, TAG1, AT5G16110, OXS3, AT5G24870, CAMBP25, EMB2369, AGP4,
AT5G06560, AT1G65920, Phox3, GGT2, AT1G21920, ZPR4, AT2G40995, ERD15, NCED9, AT5G44390, AT2G04910, AT1G33102, AT3G46086, TRP1, XBAT31, ckl3, DOT3, NRT2.3, MYB115, AT2G33250, TRM3, HSC70-1, GLYR2, AT2G13295, TBL20,
AT3G60150, CYP79F1, AT3G51110, MIR164b, AT1G35190, AT1G47910, PERK15, AT3G42900, AT3G24060, HSPRO2, AT5G39850, AT1G20430, AT2G17050, AT1G73480, AGP30, AT1G43310, TSF, AT2G25780, AT5G63190, AT3G02500, AT5G35116, AT5G07675, AT1G08230, BUG22, LSH9,
KNAT6, AT5G18460, AT2G28060, PPDK, AT1G29100, AT1G35612, AT5G42470, ML4, AT5G44255, CPZ, AT2G40008, GSTF5, AT5G51910, TCP17, NHL2, SCR, AT4G06597, CKX5, AT5G43550, AT1G44191, COR27, AT2G04580, AT3G58940, AT1G66300, AT5G33070,
AT1G42610, AT3G52050, AT3G02910, AT3G42316, AT3G09730, VLN3, AT4G05590, AT4G32295, AT3G02750, ACA2, AT2G38710, ALA1, AT4G03230, UMAMIT44, AT5G45450, BS1, AT5G07215, AT5G26670, AT1G16840, MYB95, AT1G23149, AT5G14410, AT3G50695, FKBP13, AT4G31875,
AT3G28850, MAP18, GAMT1, AT2G06090, GA20OX5, ARK2, ATS1, AT5G19060, AT4G39780, AT3G44940, AT3G19530, AT3G23620, ABCF1, AT3G07270, ADS1, AT1G21960, AT2G42130, ACS, CYP96A8, PSAD-2, AT4G20820, AT1G62840, UBC27, FLK, ATCTH,
GRP3S, AT3G62580, AT1G28070, BIP3, AT2G14793, AT5G59450, PFA-DSP2, AT4G04957, AT1G61260, SDH7, MIR160a, AT1G32030, AT2G03100, AT5G44065, AT4G02940, GPAT3, RBL, AT3G43442, AT4G38640, AT1G78170, AT2G13520, HFR1, RAV2, AT1G35990, AT5G44040,
AGL23, AT3G25725, PIP2B, AT1G56675, AT1G67120, ATHM2, PRXR1, AT4G08395, MYB51, AT4G30460, NUDT8, ADNT1, AT3G44757, ORP2B, AT4G05620, AT1G62290, PSB28, AT1G19170, AT1G72080, AT2G36540, ACHT5, AT3G32040, IDL4, AT3G51150, AT3G21010,
AT1G04470, LBO1, AT5G32628, AT1G65510, AT3G61900, AGL61, AT2G43180, AT5G51030, NF-YB5, AT1G64035, AT4G10620, AT1G34575, AT1G36942, SUC6, AT5G53540, AT5G23850, AT3G56590, ATG2, AT5G19090, RABH1e, AT1G24250, AT2G29180, OPS, AT1G69150, CYP718,
AT1G77992, GAD5, UGT76B1, UND, AT2G31930, AT5G08480, SBP3, AT1G03730, OXP1, AT3G23040, LTP6, AT5G37017, PGAZAT, AT1G47765, AT1G09460, AT1G17640, AT2G32788, RNS1, AT5G63640, AT2G28490, E2F1, AT4G08056, AT5G28070, MYB55, CYTC-2,
PSK5, U4.2, AT2G21300, AT5G22620, AT1G20250, RCAR1, CYCD4;2, AT4G17486, LYM3, AT3G58570, AT5G28820, AT4G05553, AT1G09130, XIG, AT4G07460, CRK13, AT5G46060, AT4G14330, AT1G60010, SNRK2-8, AT3G23880, AT5G63350, AT1G73550, AT1G57780, DFL1,
AT1G33070, AT2G21290, TRB3, LOH2, LINC3, AT5G27790, AT1G43320, AT1G36622, AT1G22120, LTO1, MIR396a, AT4G05095, AT5G04780, CYP78A5, AT5G27037, AOP3, AT5G28253, MYB42, AT2G22790, AT4G37235, GA3OX1, AT4G05150, AT5G64401, KOB1, AT1G70518,
AT5G44830, ENODL13, AT5G51380, AT3G29820, AT1G42580, PPa6, AT1G77750, ECR1, AT2G22690, ULP1D, AT4G09012, KNAT7, RCI3, AT5G53592, AT1G35820, MIR865, AT1G64385, TPS13, AT3G58820, AT2G18840, RR22, AT3G49440, AT5G26673, AT2G13706, AT3G15960,
AT1G63835, RMA1, SCL1, AT5G08520, SQE6, DNMT2, AT3G50990, AT2G19920, AT3G43315, AT1G76980, AT1G03920, AT3G23080, AT5G57330, AT1G36450, AT1G36220, APA1, AT5G25230, AT1G27270, AT3G51090, LOV1, AT5G47030, ADT4, AT3G44240, CHX6B, GME,
ARG1, CBP20, AT4G11400, DGK6, AT5G58090, AT1G35050, AT1G26762, AT2G35360, AT3G54880, AT5G50115, AT5G59100, AT1G37038, AT3G11280, GA20OX4, CAM5, CRK34, LCR37, AT1G43766, AT4G31355, AT5G03380, AT5G50460, AT1G41850, AT2G13270, AT5G55040, AT2G13760,
AT3G24230, HIPP21, WRKY27, SNAP33, AT2G39170, AT5G50050, AT5G14940, AT3G55573, emb1997, AT5G04267, AT5G61290, AT4G06572, WAVE2, UBP21, AT3G57940, AT5G37740, AT5G32112, AT4G05470, AT3G22230, AT5G15280, AT5G54540, AT1G30700, AT5G52540, AT5G60710
